# Rpd3L complex

Organism: Candida albicans SC5314
Source: Gene Ontology annotations
Aspect: cellular component
Evidence codes: IBA biological aspect of ancestor

A histone deacetylase complex which deacetylates histones preferentially in promoter regions. Composed of a two copies of catalytic histone deacetylase subunit (S. pombe Clr6/ S. cerevisiae Rpd3p), an Sds-3 family protein (S. pombe /S. cerevisiae Sds3(p) ), two copies of SIN3 family co-repressor (S. pombe Pst1/ S. cerevisiae Sin3p, a WD repeat protein/ histone chaperone (S. pombe Prw1/ S. cerevisiae Ume1p), and a zf- PHD finger ( S. pombe Png2/ S. cerevisiae Pho23p), plus 4 additional subunits, and associated factors.

Genes annotated directly: part of, IBA (6):
UME1 HAT2 PHO23 CAALFM_C401780CA CAALFM_C205510CA CAALFM_C603290WA

Identifier: GO:0033698
Synonyms: Clr6 histone deacetylase complex I/I'; Clr6L complex; Rpd3C(L); Sin3L complex
Parent terms: is a Sin3-type complex
